Phospholipase A2 (PLA2G1B)
Therapeutic Target Database, successful target

Gene: PLA2G1B
Synonyms: Secreted phospholipase A(2); Phosphatidylcholine 2-acylhydrolase 1B; PLA2G1B; Group IB phospholipase A2
Class: Carboxylic ester hydrolase
EC number: EC 3.1.1.4
Function: PA2 catalyzes the calcium-dependent hydrolysis of the 2- acyl groups in 3-sn-phosphoglycerides, this releases glycerophospholipids and arachidonic acid that serve as the precursors of signal molecules.

Drugs by highest clinical status
Approved: Miltefosine (inhibitor); Clocortolone (inducer); Clobetasol (inhibitor); Diflorasone (inhibitor); Cholic Acid (inhibitor)
Phase 2b: AllerB (inhibitor)
Phase 2: MANOALIDE (modulator); MRX-4 (inhibitor); MRX-6 (inhibitor); Varespladib; URSOLIC ACID (inhibitor)
Phase 1: Rilapladib (modulator)
Discontinued in Phase 3: Darapladib (modulator)
Discontinued in Phase 2: EPC-K1 (inhibitor); BMY-30129 (inhibitor); SC-106 (inhibitor); WAY-123641 (inhibitor)
Discontinued in Phase 1: PF-05212372 (inhibitor); SB-435495 (inhibitor)
Terminated: YM-26734 (modulator)
Investigative: LY256548 (binder); Petrosaspongiolide P (inhibitor); HELENAQUINONE (inhibitor); WA-8242-A1 (modulator); Petrosaspongiolide M (inhibitor); 4'-hydroxy-6,3',5'-triprenylisoflavonone (inhibitor); SB-203347 (modulator); P-Anisic Acid (inhibitor); 3,9-dihydroxy-2,10-diprenylpterocap-6a-ene (inhibitor); Heptanoic Acid (inhibitor); AGN-190383 (modulator); ABYSSINONE V (inhibitor); Mepacrine (inhibitor); BM-162115 (inhibitor); Lpc-Ether (inhibitor); LY178002 (inhibitor); folipastatin (modulator); Hyrtiosulawesine (inhibitor); CACOSPONGIONOLIDE (inhibitor); Cacospongionolide E (inhibitor); N-Tridecanoic Acid (inhibitor); CACOSPONGIONOLIDE B (inhibitor); methylglyoxal (inhibitor); Hexane-1,6-Diol (inhibitor); BOLINAQUINONE (inhibitor); 2-Methyl-2,4-Pentanediol (inhibitor); Acetate Ion (inhibitor); Alpha-D-Mannose (inhibitor)
